Organism: Xenopus tropicalis
Source: Alliance of Genome Resources disease annotations
Evidence codes: IEA electronic annotation

Associated genes (1):
- gab1 (GRB2 associated binding protein 1): implicated via orthology, IEA based on GAB1 (Hsa)

Disease: autosomal recessive nonsyndromic deafness 26
An autosomal recessive nonsyndromic deafness that has material basis in homozygous mutation in the GAB1 gene on chromosome 4q31.
Identifier: DOID:0110484
Synonyms: autosomal recessive deafness 26; AUTOSOMAL RECESSIVE NONSYNDROMIC HEARING LOSS 26; DFNB26
Parent terms: is a autosomal recessive nonsyndromic deafness
